congenital secretory sodium diarrhea 8
Danio rerio, Alliance of Genome Resources disease annotations

A secretory diarrhea that has material basis in homozygous or compound heterozygous mutation in the SLC9A3 gene on chromosome 5p15.

Identifier: DOID:0060777
Synonyms: congenital sodium diarrhea; CSD; DIAR8; SLC9A3-RELATED CONDITION
Parent terms: is a secretory diarrhea; is a autosomal recessive disease; is a congenital diarrhea
Evidence codes: IEA electronic annotation

Associated genes (2):
- slc9a3.1 (solute carrier family 9 member A3, tandem duplicate 1): implicated via orthology, IEA based on SLC9A3 (Hsa)
- slc9a3.2 (solute carrier family 9 member A3, tandem duplicate 2): implicated via orthology, IEA based on SLC9A3 (Hsa)
